KTI12 (Saccharomyces cerevisiae): relations recorded in curated interaction databases

KTI12 interacts with CCR4 (BioGRID) [PMID 29158339]; CMD1 (BioGRID) [PMID 28872616]; ELP2 (IntAct/BioGRID) [PMID 11296232, 11929532, 12139626, 16554755, 23468660, 28872616]; ELP3 (IntAct/BioGRID) [PMID 11296232, 11929532, 12139626, 12424236, 12940988, 15772087 and 3 more]; ELP4 (IntAct/BioGRID) [PMID 15772087, 16554755]; NAB2 (BioGRID) [PMID 19840948]; SSA1 (IntAct) [PMID 19536198]; SSA2 (IntAct) [PMID 19536198].